GO term: endosome organization
Species: Danio rerio
Database: Gene Ontology annotations
Description: A process that is carried out at the cellular level which results in the assembly, arrangement of constituent parts, or disassembly of endosomes.
Identifier: GO:0007032
Synonyms: endosome organisation
Parent terms: is a vesicle organization; part of endomembrane system organization
Child terms with annotated genes: multivesicular body organization (1); endosome membrane tubulation (1)
Aspect: biological process
Evidence codes: IBA biological aspect of ancestor; IEA electronic annotation; IMP mutant phenotype; ISS sequence or structural similarity

Genes annotated directly (6):
- aktip (akt interacting protein): involved in, ISS
- dnajc13 (dnaJ homolog subfamily C member 13): involved in, IEA
- fhip1b (FHF complex subunit HOOK interacting protein 1B): involved in, ISS; IBA
- hook1 (hook microtubule tethering protein 1): involved in, ISS
- myo1g (myosin IG): acts upstream of or within, IMP PMID:39095343
- spast (spastin): acts upstream of or within, IMP PMID:23897888

Genes annotated directly: involved in, IBA (6):
- arfgef2 (ARF guanine nucleotide exchange factor 2)
- pi4k2a (phosphatidylinositol 4-kinase type 2 alpha)
- pi4k2b (phosphatidylinositol 4-kinase type 2 beta)
- plekhf2 (pleckstrin homology and FYVE domain containing 2)
- vps18 (VPS18 core subunit of CORVET and HOPS complexes)
- washc5 (WASH complex subunit 5)

Further genes annotated to more specific terms (2):
- coro1ca (coronin 1Ca)
- vps37ba (VPS37B subunit of ESCRT-I a)
